# metal ion binding

Organism: Homo sapiens
Source: Harmonizome dataset GO Molecular Function Annotations 2023
Set type: molecular function
Association: gene-molecular function associations from curated gene annotations
Measurement: association by literature curation

Interacting selectively and non-covalently with any metal ion. (Gene Ontology, GO_0046872)

Genes (522):
MB, STIM1, EFCAB11, DSC2, S100Z, ANXA8L1, MYL7, SNCA, VSNL1, ATP2A1, AIF1L, NUDT12, SCIN, HSP90B1, AOC3, PPP3CA, PADI4, DYRK2, CALR, MOV10L1, TNNC1, EML1, RCAN3, TSSK2, NAALADL1,
RCVRN, HPCAL4, MTHFD2, DHX36, PKD2, XXYLT1, MT1X, HMGCLL1, ADAM8, SLC25A23, F9, DYRK3, RGN, GUCA1B, PCDHA7, STK26, MAN1B1, SELL, FER1L4, CLEC6A, CABYR, PLA2G2D, PLA2G10, MMP13, LRP1,
CLEC4A, CETN3, STK3, CANX, CIB2, CDC42BPA, MARK2, MCTP1, NT5C3A, ADCY2, TNFAIP6, DHH, SPOCK2, MICU2, CLEC4E, POSTN, DNASE1L3, CABP5, ERN2, PAPOLA, CALB2, STK11, CLXN, CDH18, FCER2,
CDK5R1, SDF4, HMGCL, FSCB, PPP3R1, TDG, CDH2, LCP1, FKBP9, PIR, ASPH, ADGRL3, PCDHB6, DSPP, TPT1, PLSCR1, STIM2, PLK1, ENDOG, APOE, PDXP, DUT, GCLC, RP2, GALNT3,
ENOSF1, CASR, PRF1, PINK1, SEPTIN4, SLC8A1, DDR2, DIS3L2, NLRC4, CPSF3, S100A6, LTBP4, THBS4, SYT2, SIK3, MAP3K5, C2CD5, HSPE1, FARSB, NUDT19, MBLAC1, S100P, PLA2G4B, CABCOCO1, CCDC47,
LMAN1, NUDT18, DSG1, PITPNM3, TGM3, AMY1B, IGFBP3, MYL12A, SYT9, COLEC11, EFHD2, PRSS2, ATP4A, PLSCR3, AOC1, BRSK1, CSGALNACT1, TDP2, OPA1, CHP2, HSPA5, RCN2, NUDT7, S100A5, RASGRP1,
RCAN1, HACL1, SLC39A4, PI4K2A, KCNIP2, PDE2A, MTPAP, CAPN3, CDH26, DSG3, ITLN1, NUDT8, GSS, NRXN1, SYT15, CIB3, PCP4, TSSK1B, TCHH, MYOF, CISD3, PNLIPRP2, S100A16, DPM1, YDJC,
SPOCK1, TSSK6, CAPN1, TPM4, CASQ2, ITSN1, CABP4, RRAGC, ALPI, TOP2A, ITGB1, BRAF, SYT17, REG4, FARSA, DCHS1, ANXA2P2, CDH6, CDH23, PCK1, AIF1, ESYT3, CRP, TREX2, DNASE1L2,
PGM1, PDCD6, SNN, AMY1A, AMY2A, TSSK3, TRIM27, PLA2G4E, CDH7, SHH, ENPP2, MMP12, TPPP, PHACTR1, CDH12, CDH22, ADPRS, C1R, FBN1, CLYBL, S100A9, APCS, NOAZFP, RAG1, GNAI1,
KCNIP1, APEX1, MAST1, GCA, IQGAP1, CALML6, DMP1, CABS1, PLA2G4A, SCUBE1, CLU, SYT4, RASGRP2, ITGA5, OC90, CD320, CALB1, DSG2, PRKACB, ANXA10, ADPRH, ANXA9, ANXA5, AMY1C, PDXK,
CRNN, THG1L, TREX1, ADGRV1, ASTN2, GUCA1C, ANXA7, OTOF, CDH15, IDH3G, HPRT1, ANXA13, SPHK1, ANXA1, SLC25A24, MYL5, PAPOLG, PPP3CB, S100A2, RET, KCNIP4, EXTL3, SPARC, PLSCR4, ATP10D,
ASPN, NEK6, TGM2, STK38, GLCE, RPE, DNER, NT5C1A, NME1, CIB1, RAPGEF2, FEN1, PLA2G4F, PRTFDC1, ESYT1, LRRK2, GRIN1, TUBB4A, TESMIN, BRSK2, CALM2, SYT13, OCM2, MASP1, ANXA6,
FBLN1, ENPP1, LOXL2, PITPNM2, PLA2G1B, DCTPP1, SIK1, ACVR1C, CPNE1, IDH3A, NIM1K, CAMKK2, SPARCL1, S100A12, PSPH, SNCB, IDS, NUCB1, NCS1, CDH13, RAP2A, PLA2G2A, MAST2, NUCB2, ENPP3,
PLA2G2F, SRR, ANXA11, PLA2G2E, IRAK3, CDC42BPG, ESYT2, CDH10, MEX3B, MCTP2, SLIT2, STK38L, AOAH, TTN, PRIM1, SYT3, SLC25A13, NUDT22, SYT5, COMP, SMOC2, FBP1, PCDHA4, ANXA2, ABL2,
MSH6, SNRK, CDH1, NOL3, CDH17, THBS3, PLSCR2, ALPL, CANT1, SYT11, PGS1, KCNIP3, PLA2G5, PLOD3, PITPNM1, PNLIPRP1, S100A7, CILK1, RAN, CDH4, OTOL1, SYT10, CIB4, BNIP2, SRPK1,
IDH2, CALML3, IDH1, MAP3K6, CASQ1, MVK, RYR1, AASDHPPT, MYL10, MICU3, MAPK12, MYL11, DSG4, GEM, PADI1, CETN2, FIGNL1, ANXA3, ITIH1, CRACR2A, CDH3, ABL1, TPT1P8, CPNE6, PCDHB8,
PCDHGB4, MICU1, WRN, PLA2G2C, RASGRP3, GSN, CDC42BPB, ACER3, ENDOV, ANXA4, CDHR3, PIF1, DYSF, SYT1, TPD52, MORC2, ADAMTS13, PKD2L1, IHH, SYT6, CHP1, MYL12B, FSCN1, CETN1, XYLT2,
RPH3A, THBS1, CDH5, ALOX15B, CLGN, CPS1, PLA2G4D, AGRN, ASAH2, NUDT3, MSH2, GEN1, CEMIP2, MAP3K20, SCGN, OXSR1, FOXK2, GPI, SRPK2, PCLO, S100A14, EXD2, BCL2L10, EPHX2, CSN2,
NOTCH4, NDUFAB1, CDH9, CALM3, EFCAB9, STK4, DSC1, HPGDS, SLC25A12, DUOX2, SYT7, LETM1, TRPM4, CDH11, SIK2, FER1L5, HPCAL1, TESC, NRG1, DXO, PON1, RHEBP1, SELP, PLA2G4C, MAN1C1,
MARK1, LATS1, PAM, SYT8, GUCA1A, EYA2, MELK, CALU, SLIT1, THTPA, ME1, NCALD, TRIM26, HRC, MYL2, CERK, MAP2K7, S100A8, IMPA1, ATP2A2, CDHR5, PRSS3, ANXA8, REXO2, CALM1,
SRI, ALPP, CACNA1A, MYL9, CALML4, GJB2, S100B, CALML5, BAIAP3, ARSA, UBA2, LRP2, ERN1, NUDT5, S100A13, NUAK2, CALR3, NUDT16, VIL1, PGPEP1, CLEC3B, CDH8

Link: http://amigo.geneontology.org/amigo/term/GO:0046872
